# regulation of myotome development (GO:2000290)

Organism: Danio rerio
Source: FishEnrichr library GO Biological Process GeneRIF
Set type: genes linked to the term through PubMed papers that mention both

Genes (10):
crebbp, dmd, ext2, mespba, mmp11a, mmp11b, mymk, ripply1, six1b, tbx16l
